Disease: Werdnig-Hoffmann disease
Species: Homo sapiens
Database: Alliance of Genome Resources disease annotations
Description: A childhood spinal muscular atrophy that is a severe form and is characterized by muscle weakness onset from birth to six months of age, the inability to sit unassisted and that has material basis in a mutation or deletion in the telomeric copy of the SMN gene, known as SMN1, on chromosome 5q13.
Identifier: DOID:13137
Synonyms: acute spinal muscular atrophy; hereditary motor neuropathy proximal type I; HMN (hereditary motor neuropathy) proximal type I; infantile muscular atrophy; infantile spinal muscular atrophy; progressive muscular atrophy of infancy
Parent terms: is a childhood spinal muscular atrophy
Evidence codes: IAGP association of genotype and phenotype; IEA electronic annotation

Associated genes (3):
- SMN1 (survival of motor neuron 1, telomeric): implicated, IAGP | implicated via orthology, IEA based on Smn1 (Mmu)
- VPS54 (VPS54 subunit of GARP complex): implicated via orthology, IEA based on Vps54 (Mmu)
- SMN2 (survival of motor neuron 2, centromeric): implicated via orthology, IEA based on Smn1 (Mmu)
